Organism: Homo sapiens
Source: Enrichr library Rummagene signatures
Set type: gene sets mined from supplementary tables of open-access papers
Resource: https://rummagene.com/

Labelled up (703):
AAR2, ABCF1, ABL1, ACADM, ACBD5, ACOX3, ACTR6, ADAMTS10, ADCYAP1, AGGF1, AJUBA, AKAP12, AKIRIN1, ALKBH8, ANKRD45, ANKRD52, ANO3, ANP32E, AP1G2, AP1S3, ARCN1, ARF1, ARGLU1, ARHGAP18, ARHGEF18,
ARID4A, ARID4B, ARL6IP6, ASPM, ATAD2, ATAD5, ATG14, ATOSB, ATP9B, ATXN1L, ATXN3, ATXN7L3B, BAZ2B, BBX, BCAP31, BCAS1, BCLAF1, BECN1, BEX1, BEX2, BIRC5, BLMH, BLOC1S4, BNIP2, BRD1,
BRD8, BRIX1, BUB1, BUB1B, BZW1, C1GALT1C1, CALCOCO1, CAND2, CAPZA1, CARHSP1, CAST, CCDC117, CCDC167, CCDC174, CCDC32, CCL25, CCNA2, CCNB1, CCNC, CCND1, CCNT1, CD99L2, CDADC1, CDC20, CDC25A,
CDCA3, CDH2, CDK1, CDK5RAP2, CDKN2C, CEBPZ, CELF1, CENPA, CENPU, CEP126, CEP135, CEP43, CETN2, CFLAR, CHIC2, CHMP1A, CHORDC1, CHP1, CHTF18, CILK1, CIP2A, CIRSR, CKAP2L, CLK2, CLP1,
CLSPN, CLTB, CMTR1, CNN3, CNOT9, CNPPD1, CNTN6, COL11A2, COL5A2, COPA, COX19, COX7A2L, CRBN, CREBL2, CREBRF, CRIPT, CRK, CRKL, CSNK1E, CSPG4, CSTF2T, CTAGE1, CTAGE15, CTAGE4, CTAGE6,
CTAGE8, CTAGE9, CTDSP2, CWF19L2, CXCR4, CYB561, DAG1, DCAF8, DDI2, DDO, DDX39A, DDX49, DDX5, DDX51, DHX29, DHX32, DHX33, DHX36, DHX9, DIXDC1, DLGAP5, DNAJA1, DNAJB6, DNAJC12, DNAJC24,
DNAJC8, DNAJC9, DTNA, DUSP8, DYNC2I1, DZIP1L, EAF1, ECM2, EDNRB, EEF1G, EEIG1, EHD4, EID1, EIF3E, ELL2, ELMO3, ELOA, ELOF1, EML3, ENPP4, ENTPD7, ERP44, ESAM, ESCO1, ESF1,
ETS1, EXO1, FAABTP, FABP7, FAM184A, FAM32A, FAM53C, FAM76B, FBF1, FBRSL1, FBXL3, FBXO22, FBXO5, FGFBP3, FOXM1, FOXO4, FOXP2, FUBP1, FUBP3, G2E3, GAB1, GABARAPL2, GABPB2, GALR2, GARNL3,
GDF11, GDF9, GEMIN7, GIGYF1, GIGYF2, GINS3, GLMP, GLO1, GLYCTK, GNG10, GOLGA7, GOLPH3L, GP1BB, GPAA1, GPC2, GPR161, GPR17, GPX1, GPX8, GRAMD4, GRIA4, GSX1, GTF2IRD2, GTF2IRD2B, GTSE1,
GXYLT1, H1-0, H2AC25, H2BC11, H3-3A, H3-5, H3C13, H3C14, H3C15, HARS2, HAUS2, HDAC1, HDAC2, HEATR3, HEXIM1, HIP1R, HMGB3, HMGN1, HMGN2, HMMR, HNRNPA0, HNRNPA1, HNRNPA1L2, HNRNPA1L3, HNRNPA2B1,
HNRNPAB, HNRNPC, HNRNPCL1, HNRNPCL2, HNRNPCL4, HOMEZ, IBTK, IFT46, IKBKG, IKZF5, ILF2, INAVA, INO80C, ITPA, JADE2, JPT2, JUP, KANSL1, KANSL3, KAT2B, KAT6A, KCTD10, KDM5A, KIAA1143, KIAA1191,
KIF11, KIF20A, KIF21A, KIF2C, KLF11, KLHL12, KLHL15, KMT5B, KNL1, KNOP1, KNSTRN, KRAS, KRR1, KRT1, LHFPL3, LIN7C, LIPG, LMNB1, LMTK1, LPCAT1, LPO, LRCH3, LRRC26, LSG1, LUC7L,
LUC7L3, LZIC, MAGEH1, MAN1A1, MAP1LC3B, MAP1LC3B2, MAP3K7, MCM5, MCM7, MED17, MELK, MESD, MEST, METTL6, MFAP1, MIA2, MICU2, MITF, MKI67, MKNK2, MLC1, MLLT1, MLLT10, MLLT11, MMACHC,
MME, MORC3, MOSPD1, MPDU1, MRFAP1, MRFAP1L1, MRPL20, MRPS11, MSANTD4, MSRB1, MT-ATP8, MT-CYB, MT-ND1, MT-ND2, MT-ND4, MT-ND4L, MT-ND5, MT1X, MT2A, MTARC2, MTCL2, MTF2, MTUS1, MYB, MYT1,
NAA16, NAB1, NALCN, NAP1L5, NAPG, NBDY, NBR1, NCAPH, NDC80, NDFIP1, NDUFAF1, NECAP1, NECAP2, NGRN, NIPSNAP2, NKAPD1, NKTR, NMRAL1, NOL8, NOM1, NOVA1, NT5C, NUDT12, NUDT21, NUF2,
NUP50, NUSAP1, OAZ1, OGA, OGFR, OGN, OLIG1, OLIG2, ORC1, OSBPL11, OSBPL8, OSTF1, OSTM1, OTUD7B, OTULIN, P2RY1, PAIP1, PAIP2, PALS1, PANK2, PARD3, PAWR, PCDHB4, PCDHGA3, PCDHGA4,
PCDHGA7, PCDHGA9, PCDHGB4, PCDHGB5, PCDHGC3, PCLAF, PCMTD2, PCSK1, PDCL3, PDGFRA, PDIA3, PDK4, PDRG1, PGD, PGR, PHACTR4, PHF20L1, PHF8, PHTF2, PIK3R4, PIP5K1A, PKD1, PLS3, PNN, POLD3,
POLE3, POLM, POLR3B, POLR3F, PPIG, PPIL3, PPIL4, PPP1R7, PPP4C, PPWD1, PRDM16, PRDX1, PRICKLE1, PRIM1, PRKAA1, PRP4K, PRPF38A, PRPF6, PRPSAP2, PRR11, PSEN1, PSMA1, PSMD1, PTCD3, PTGER1,
PTPN1, PXDN, PXN, QTRT2, RAB22A, RAB30, RAB39B, RAB5B, RABGAP1, RAC1, RAMAC, RAMACL, RAPGEF6, RASSF1, RBBP5, RBBP6, RBM3, RBM39, RBMX, REM2, REST, RETREG1, RFC3, RGS4, RHOT2,
RIC3, RIMS2, RIOK1, RIOK2, RLBP1, RNF180, RNF2, RNF216, RNF6, RPL13A, RPL14, RPL29, RPL37A, RPL37AP8, RPL39, RPL4, RPL5, RPL6, RPL7, RPL7L1, RPL9, RPRM, RPS19, RPS27L, RPS4X,
RPS7, RPS9, RRAGD, RREB1, RRM2, RTEL1, RYK, S1PR3, SAP18, SART3, SATB1, SCAF8, SCAMP2, SCCPDH, SCG3, SCYL2, SDCBP, SELENOF, SEMA3C, SEMA6C, SERINC1, SERINC5, SF3B3, SGO1, SH3BGRL,
SHCBP1, SHD, SIKE1, SKP1, SKP2, SLC16A8, SLC16A9, SLC26A11, SLC30A9, SLC37A3, SLC39A10, SLC39A14, SLC44A5, SLC4A2, SMARCA1, SMARCA5, SMC4, SNAP29, SNN, SNU13, SNX17, SNX4, SOCS6, SOCS7, SOX10,
SOX21, SOX3, SP4, SPNS1, SPOP, SPRY2, SRPK2, SRSF3, SRSF6, SRSF7, SSB, ST13, ST13P4, ST13P5, STAM2, STEEP1, STK24, STT3A, STX3, SUMF1, SUN2, SUPT7L, SURF6, SYDE1, TACC3,
TAF7, TAOK3, TAX1BP3, TBC1D16, TBC1D20, TBCA, TBCEL, TBK1, TCEAL1, TCF12, TDG, TEAD1, TEX9, TFDP1, TFDP3, THAP12, THRAP3, TIMELESS, TIMM29, TLE4, TLK1, TLK2, TLN1, TMCC1, TMEM132A,
TMF1, TMSB10, TNRC6A, TNRC6B, TOMM20, TOMM22, TOP2A, TP53, TP53INP1, TPTEP2-CSNK1E, TPX2, TRA2A, TRAK2, TRAPPC2, TRDN, TRIP4, TRIP6, TRIR, TRUB2, TSG101, TSN, TTBK1, TTC27, TTC28, TTF1,
TUBB3, TUBB4A, TUBGCP5, TUSC2, TXNL4B, TYW1, TYW1B, U2SURP, UBE2B, UBE2C, UBE2J2, UBE2V2, UBFD1, UGT8, UHRF1, UQCRH, UQCRHL, URI1, UROD, USP3, USP37, USP6NL, UTP11, UTP15, VAMP8,
VBP1, VIM, VMAC, VPS26A, VPS4B, VWA5A, WASHC2A, WASHC2C, WDCP, WDR26, WDR43, WDR45, WDR83OS, WDTC1, WLS, WTAP, XRN1, YBX1, YTHDF2, ZBTB10, ZBTB6, ZBTB7A, ZC3H12C, ZDHHC7, ZFHX4,
ZMPSTE24, ZMYM4, ZNF12, ZNF219, ZNF235, ZNF251, ZNF267, ZNF274, ZNF280B, ZNF281, ZNF394, ZNF493, ZNF518B, ZNF551, ZNF600, ZNF618, ZNF646, ZNF707, ZNF740, ZNF746, ZNF770, ZNF836, ZNF841, ZNF865, ZNF878,
ZNF880, ZNHIT3, ZSCAN29

Gene list: PMC9528985-supp Gr.276591.122 Supplemental Table S6.xlsx-Crebbp Up-Hgnc Symbol
Study: PMC9528985
